Organism: Drosophila melanogaster
Source: Alliance of Genome Resources disease annotations
Evidence codes: IEA electronic annotation

Associated genes (2):
- Vps16B (Vacuolar protein sorting 16B): implicated, CEA (TI{TI}Vps16B<1>) PMID:21282466 | implicated via orthology, IEA based on Vipas39 (Mmu)
- Vps33B (Vacuolar protein sorting 33B): implicated, CEA (Vps33B<5.20>) PMID:27496733 | implicated via orthology, IEA based on Vps33b (Mmu), vps-33.2 (Cel)

Disease: ARC syndrome
A syndrome that is characterized by congenital joint contractures, renal tubular dysfunction, cholestasis, severe failure to thrive, ichthyosis and a defect in platelet alpha-granule biogenesis and that has material basis in homozygous or compound heterozygous mutation in the VPS33B gene or homozygous or compound heterozygous mutation in the VIPAR gene on chromosome 14q24.3.
Identifier: DOID:0050763
Synonyms: ARCS; arthrogryposis multiplex congenita, renal dysfunction, and cholestasis; arthrogryposis, renal dysfunction, and cholestasis; Arthrogryposis, renal dysfunction and cholestasis (ARC) syndrome; ARTHROGRYPOSIS, RENAL DYSFUNCTION, AND CHOLESTASIS SYNDROME; arthrogryposis-renal dysfunction-cholestasis
Parent terms: is a autosomal recessive disease; is a arthrogryposis multiplex congenita; is a kidney failure; is a cholestasis; is a syndrome
Child terms with annotated genes: arthrogryposis, renal dysfunction, and cholestasis 1 (1); arthrogryposis, renal dysfunction, and cholestasis 2 (1)
